Gene set: BIOCARTA_LONGEVITY_PATHWAY
Species: Mus musculus
Database: MSigDB 2026.2.Mm, BioCarta pathways
Description: The IGF-1 Receptor and Longevity. A demonstrated means to increase lifespan in a wide range of organisms is through the restriction of caloric intake. Reducing the consumption of calories increases the lifespan of many different organisms, including mice. Although caloric restriction has not been demonstrated experimentally to increase human lifespan, short-term changes in physiological measures like insulin responsiveness have been observed. Caloric restriction not only increases lifespan, but decreases age-related deterioration of systems and physiological responses, reducing age related diseases like cancer and neurodegenerative disease. Caloric restriction in animals reduces the levels of plasma glucose and insulin and reduces inflammatory responses and may reduce oxidative stress through reduced oxidative metabolism, further contributing to the health benefits of reduced calorie intake. The reduction in inflammation may be related to reduces plasma glucose and in humans could reduce an inflammation connection to cancer, heart disease, and Alzheimers disease. Genetic analysis has indicated several genes that influence lifespan, particularly those that alter pituitary development, reduce growth hormone secretion, reduce food intake, and reduce apoptosis (p66 Shc). All of these appear to converge on an IGF-1 receptor pathway and to reproduce many of the effects of caloric restriction. Although dwarf mice with defective growth hormone or IGF-1 signaling also have significantly increased lifespan, humans with defects in growth hormone signaling tend to develop diseases that shorten their lifespan. One of the downstream targets of IGF-1 signaling is to repress stress resistance proteins including antioxidant enzymes like superoxide dismutase, and heat shock proteins, so a reduction in IGF signaling may extend lifespan by increasing the expression of stress resistance genes. The link between caloric restriction and IGF signaling may be that a reduction in food intake reduces the expression of IGF-1, increasing the expression of stress resistance proteins. In addition to the IGF-1R mutation, p66 Shc mutation also increases lifespan without significant aberration of other systems. Shc is a target of IGF-1R phosphorylation, and a major inducer of cellular responses to oxidative stress. Shc increases levels of intracellular reactive oxygen species, repressing the forkhead factor FKHRL1. Alhtough FKHRL1 is also involved in apoptosis, in the absence of Shc, FKHRL1 mediates increased resistance to oxidative stress. Exploration of the genes that induce longevity in animals models may enlighten the role of these genes in human disease and lifespan.

Members (15):
Akt1, Cat, Foxo3, Gh, Ghr, Hras, Igf1, Igf1r, Pik3ca, Pik3cg, Pik3r1, Shc1, Sod1, Sod2, Sod3
